Gene set: 16455954-Table1
Species: Homo sapiens
Database: Harmonizome dataset GeneSigDB Published Gene Signatures
Study: PMID:16455954
Link: http://genesigdb.org/genesigdb/signaturedetail.jsp?signatureId=16455954-Table1
Set type: PubMedID
Association: gene-PubMedID associations by PubMedID of publication reporting gene signature
Measurement: association by data aggregation

Genes (26):
ANGPT1 ANGPT2 BMP2 BMPER CD34 CDH5 CLDN5 ENG EPHB4 FLT1 FZD4 GJA4 HEY1 HEY2 JAG2 KDR NOTCH1 NOTCH2 NOTCH3 NOTCH4 NRP1 NUMB PECAM1 PROM1 SEMA3C
SIAH1
